# Impedance of right leg 23107 raw

Organism: Homo sapiens
Source: Enrichr library UK Biobank GWAS v1
Set type: genes mapped to variants associated with a trait
Resource: https://www.ukbiobank.ac.uk/tag/gwas/

Genes (631):
ABCB5, ABCC9, ABCG2, ABHD17C, ACAN, ACO2, ACSL6, ACVR2B, ADAM22, ADAMTS10, ADAMTS14, ADAMTS17, ADAMTS3, ADAMTS5, ADAMTS6, ADAMTSL3, ADAMTSL4-AS1, ADARB2, ADCY9, ADGRD1, ADGRL4, ADK, ADM, AFF3, AGER,
AGO1, AHSP, AIG1, AKAP13, AKAP6, ALKAL2, ALPK1, AMIGO2, AMPD3, ANAPC1, ANAPC10, ANAPC4, ANGPT2, ANKDD1B, ANKRD26, ANKRD44, ANO1, ARHGAP21, ARHGEF26, ARHGEF40, ARID5B, ARL15, ARSJ, ARVCF, AS3MT,
ASH1L, ATAD2B, ATP13A2, ATP2B1, ATXN2, AUTS2, BABAM2, BAG6, BANK1, BANP, BBOX1, BBX, BCAR1, BCL2, BCORL1, BDNF, BICD2, BLK, BMP2, BNC1, BNC2, BOP1, BRD10, BRINP3, BSN,
BYSL, C14orf39, C17orf67, C9ORF38, CA9, CACNA1A, CADM1, CADM2, CALCR, CARNS1, CAST, CASZ1, CBLN4, CBX8, CCDC146, CCDC178, CCDC39, CCER1, CCL28, CCN1, CCND1, CCND2, CCND3, CCNE1, CCNJ,
CCR3, CD151, CD2BP2, CDK2, CDK8, CDKN3, CEACAM1, CELF1, CELF4, CEP120, CES5A, CETN3, CISH, CKB, CMIP, CNOT9, COG4, COL11A1, COL1A2, COL2A1, COL4A2, COL5A2, COL8A2, COL9A3, COLEC11,
COPG1, COQ8A, CPA4, CPNE4, CPS1, CRAMP1, CRH, CSGALNACT1, CSHL1, CSTPP1, CTRB1, CXXC5, CYB561D1, CYBRD1, CYP2C9, CYTL1, DAGLA, DAPP1, DCAF12, DCAF4L2, DCP1A, DCST2, DDC, DELEC1, DGKB,
DGLUCY, DIAPH1, DIO2, DIP2B, DIRC3, DLC1, DLEU7, DNAJC27, DNMT3B, DOCK3, DUSP10, DUSP6, DYM, DYNC2H1, EBF1, ECE2, ECM1, EDNRB, EFEMP1, EFEMP2, EFNA5, EIF2B3, ELAVL2, ELP1, EN1,
ENAH, ENPP2, ERI1, ETV5, EVA1C, EVI5, EXD3, FABP2, FAIM2, FAM120A, FAM177B, FAM9B, FANCL, FBLN2, FBN1, FBN2, FBXL17, FCHO2, FER, FGF13, FGFR2, FGFR4, FHIT, FLNB, FLT1,
FLT3, FLT4, FMNL1, FNDC3B, FNIP1, FOXD3, FOXF1, FOXP1, FPGT-TNNI3K, FST, FTO, FUBP1, GABPB2, GAPVD1, GATB, GCKR, GCNT4, GGPS1, GHR, GLIS3, GMDS, GNGT1, GNPDA2, GPHN, GPR26,
GPR61, GPRC5B, GRIN2A, GRP, GSK3B, GTF2A1L, GTF2I, GYPA, HEATR3, HEY2, HINT1, HIP1, HLA-A, HLA-B, HLA-DQB1, HLA-DRA, HLX, HNRNPD, HOXA11, HOXB9, HOXC6, HOXD9, HS6ST2, HS6ST3, HSPD1,
HTR4, HUWE1, IFT140, IFT56, IGF2, IGFBP3, IL13RA1, IPO9, IQCN, IRF2BPL, IRS1, IRX1, ITCH, ITGB5, ITGB6, ITIH3, JADE2, JAG1, JAZF1, JPH2, KCNE4, KCNH2, KCNJ2, KCNK17, KCNQ1,
KCTD15, KDM3B, KIAA0087, KIAA0319L, KIF5A, KLF12, KLF16, KLHL10, KRTAP4-9, L3MBTL3, LCORL, LIN28B, LIN52, LINC01549, LINC01565, LINGO2, LMO3, LMOD1, LOXL1, LOXL4, LRFN2, LRFN5, LRIG1, LRRTM4, LTBP1,
LYPLAL1, MACF1, MACROH2A1, MAD1L1, MAFF, MAML1, MAP2K5, MAP3K1, MAPK3, MAU2, MBP, MC4R, ME3, MECOM, MED20, MEF2C, MEGF10, METTL15, MILR1, MITF, MLXIPL, MMP16, MOB4, MOV10, MPDZ,
MPPED2, MPRIP, MRM1, MROH8, MRPL10, MRTFA, MSRA, MSTO1, MTMR2, MUC22, MVB12B, MVK, MYO9B, MYOM3, NAALAD2, NAV3, NCOR1, NCOR2, NCR3LG1, NDUFS4, NEDD1, NEDD4, NEGR1, NFAT5, NFATC1,
NFATC3, NFIB, NIPBL, NOC3L, NOLC1, NOX1, NPAS4, NPR3, NQO1, NRG1, NRXN3, NSD3, NSUN3, NTMT2, NTNG1, NUCKS1, NUDT3, NUDT6, NUP155, NYNRIN, OBP2B, OLFM4, OMG, ONECUT1, OTUD7B,
PA2G4, PABPC4, PALM2AKAP2, PAM, PAPPA, PARD3, PARP12, PASK, PATJ, PC, PCBP1, PCBP2, PCDH17, PCDH7, PCDH9, PCSK5, PDCL2, PDE1A, PDE5A, PDGFRA, PDIA3, PDLIM5, PGM5, PGPEP1L, PHC1,
PHC2, PHF2, PHF20, PHKG2, PHOSPHO1, PIEZO1, PIGU, PINX1, PITX2, PJA1, PKD1, PKHD1, PLAG1, PLCD3, PLCL1, PLPP3, POC5, POM121C, POU2F1, PPARG, PPP1R37, PPP1R3A, PPP2R3C, PPP6R3, PRICKLE1,
PRKD1, PRKDC, PRKG1, PRR14L, PRRX1, PRTFDC1, PSMA5, PSMD2, PTCH1, PTK2, PTOV1, PTPN13, PTPN14, PTPRA, PXDN, R3HDM2, RAB18, RAB27A, RANBP17, RAP2C, RAPGEF6, RAPSN, RARB, RARRES2, RARS2,
RASGRF1, RBBP6, RBM19, RBM26, RBPJ, RCC1L, RELN, RESP18, RHCE, RHCG, RHEBL1, RIBC2, RILPL2, RIN3, RNF10, RNF144B, RNF185, ROBO2, ROR2, RPN1, RPS10, RPS6KA5, RPS6KA6, RPTOR, RTEL1,
SALL1, SATB2, SAXO1, SBF2, SCAP, SCARF2, SEC16B, SEMA3F, SEMA4A, SEMA4D, SEMA6D, SERBP1, SERPINA10, SGF29, SH3PXD2B, SHISAL2B, SIGMAR1, SIM2, SIPA1L2, SIX1, SKOR1, SLA2, SLC12A2, SLC15A5, SLC1A3,
SLC25A26, SLC2A2, SLC38A2, SLC39A8, SLC43A2, SLCO1A2, SLF2, SLIT3, SMAD3, SMAD7, SMG6, SMOC1, SNCA, SND1, SNTG2, SNX11, SOX5, SOX6, SPATA18, SPATA19, SPIDR, SPRED1, SPRYD7, SPSB1, SPTBN2,
SQOR, SREBF1, SRR, SSBP2, ST3GAL6, ST7L, STAB2, STAG1, STAU2, STC2, STK35, STX1B, STXBP6, SUPT3H, SV2A, SYT13, TACR3, TBX15, TBX18, TBX3, TCF4, TEAD1, TET1, TET2, TEX264,
TFAP2B, TGFBR3, THADA, TIAL1, TIMP3, TKT, TLR4, TMED7, TMEM18, TMEM219, TNC, TNFRSF11A, TNFRSF14, TNKS, TNP1, TNRC6B, TNXB, TP53, TRADD, TRIB1, TRMT61A, TSHZ2, TSPAN3, TSPAN4, TSPAN9,
TTC39A, TXNDC5, UBAP2, UBE2E2, UBE2G1, UBE2L3, UBE2W, UBL5, UBXN2A, UGGT2, ULK4, UMPS, UNC79, UNCX, UPK3B, UQCC1, USP10, USP11, VCAN, VEGFA, VEGFC, VEPH1, VGLL4, VIRMA, VMP1,
VRK2, VSTM2L, WHR1, WNK1, WNT4, WSCD2, XKR6, XRN2, YIPF5, YTHDF3, YWHAQ, ZBTB10, ZC3H4, ZFAT, ZFHX4, ZFP64, ZFYVE1, ZHX3, ZIC3, ZNF121, ZNF366, ZNF469, ZNF503, ZNF560, ZNF652,
ZNF678, ZNF699, ZNF800, ZRANB1, ZSCAN2, ZSWIM6
